histone h2b ubiquitination
Homo sapiens, Harmonizome dataset GO Biological Process Annotations 2015

The modification of histone H2B by addition of ubiquitin groups. (Gene Ontology, GO_0033523)

Link: http://amigo.geneontology.org/amigo/term/GO:0033523
Set type: biological process

Genes (9):
- CDC73 (cell division cycle 73)
- CTR9 (CTR9 component of Paf1/RNA polymerase II complex)
- LEO1 (LEO1 component of Paf1/RNA polymerase II complex)
- PAF1 (PAF1 component of Paf1/RNA polymerase II complex)
- RNF20 (ring finger protein 20)
- RNF40 (ring finger protein 40)
- RNF8 (ring finger protein 8)
- UBE2E1 (ubiquitin conjugating enzyme E2 E1)
- WAC (WW domain containing adaptor with coiled-coil)
